small GTPase-mediated signal transduction
Sus scrofa, Gene Ontology annotations

An intracellular signaling cassette in which a small monomeric GTPase relays a signal.

Identifier: GO:0007264
Synonyms: small GTPase mediated signal transduction
Parent terms: is a intracellular signaling cassette
Child terms with annotated genes: Ras protein signal transduction (43); Rho protein signal transduction (35); Rac protein signal transduction (12); Rab protein signal transduction (14); Ral protein signal transduction (3); Rap protein signal transduction (12)
Aspect: biological process
Evidence codes: IBA biological aspect of ancestor; IEA electronic annotation; ISS sequence or structural similarity

Genes annotated directly (1):
- ARL3 (ADP ribosylation factor like GTPase 3): involved in, ISS

Genes annotated directly: involved in, IEA; IBA (4):
- TIAM2 (TIAM Rac1 associated GEF 2)
- RALBP1 (ralA binding protein 1)
- ARHGEF18 (Rho/Rac guanine nucleotide exchange factor 18)
- TIAM1 (TIAM Rac1 associated GEF 1)

Genes annotated directly: involved in, IEA (57):
A0A8W4FB40, ARHGAP18, BCAR3, BCR, CCDC88A, CCDC88C, CHM, CHML, DAPK1, DOCK1, DOCK10, DOCK11, DOCK2, DOCK3, DOCK4, DOCK5, DOCK6, DOCK7, DOCK8, DOCK9, DVL2, DVL3, GDI1, GDI2, HACD3,
KNDC1, LRRK1, LRRK2, MFHAS1, ODAD3, PLCE1, RABIF, RALGDS, RALGPS1, RALGPS2, RAPGEF1, RAPGEF2, RAPGEF3, RAPGEF4, RAPGEF5, RAPGEF6, RAPGEFL1, RASGEF1A, RASGEF1B, RASGEF1C, RASGRF1, RASGRF2, RASGRP1, RASGRP2, RASGRP3,
RASGRP4, RGL1, RGL2, SH2D3A, SH2D3C, SOS1, SOS2

Genes annotated directly: involved in, IBA (21):
- A0A287A0E5
- ARHGAP1 (Rho GTPase activating protein 1)
- ARHGAP15 (Rho GTPase activating protein 15)
- ARHGAP27 (Rho GTPase activating protein 27)
- ARHGAP30 (Rho GTPase activating protein 30)
- ARHGAP31 (Rho GTPase activating protein 31)
- ARHGAP32 (Rho GTPase activating protein 32)
- ARHGAP33 (Rho GTPase activating protein 33)
- ARHGAP8 (Rho GTPase activating protein 8)
- ARHGAP9 (Rho GTPase activating protein 9)
- ARHGEF2 (Rho/Rac guanine nucleotide exchange factor 2)
- DIRAS1 (DIRAS family GTPase 1)
- DIRAS2 (DIRAS family GTPase 2)
- F1SCI4
- RALGAPA1 (Ral GTPase activating protein catalytic subunit alpha 1)
- RASL12 (RAS like family 12)
- RHEB (Ras homolog, mTORC1 binding)
- RHEBL1 (RHEB like 1)
- TSC2 (TSC complex subunit 2)
- VAV1 (vav guanine nucleotide exchange factor 1)
- VAV2 (vav guanine nucleotide exchange factor 2)

Further genes annotated to more specific terms (93):
A0A287ARP2, A0A4X1T5V1, A0A8W4FN28, AGTR1, AIF1, ARHGAP35, ARHGAP5, ARHGDIA, ARHGDIB, ARHGDIG, ARHGEF11, ARHGEF12, BRAP, BRK1, C1H15orf62, CDC42EP1, CDC42EP2, CDC42EP3, CDC42EP4, CDC42EP5, CDH13, CDK2, CDKN1A, CDKN2A, CYFIP1,
DDX41, DOK1, DOK2, EPS8, EPS8L1, EPS8L2, ERAS, EXPH5, FARP1, GARRE1, GNA12, GNA13, GRAP, GRB2, HRAS, KRAS, KSR1, KSR2, MAPKAPK5, MICALL2, MRAS, NCKAP1, NGFR, NISCH, NKIRAS1,
NKIRAS2, NRAS, NTN1, PDPN, PHACTR4, RAB12, RAB15, RAB21, RAB30, RAB33A, RAB33B, RAB39A, RAB39B, RAB4A, RAB4B, RAB9A, RAB9B, RAC3, RACGAP1, RAF1, RALA, RALB, RALGAPA2, RAP1A, RAP2A,
RAP2B, RAP2C, RASSF1, RB1, RERG, RHOA, RHOT1, RHOT2, RIPOR1, ROCK1, ROCK2, RRAS, RRAS2, RTKN, SGSM3, USP50, USP8, WAS
